# axon guidance

Organism: Danio rerio
Source: ZFIN single-gene phenotypes, by affected structure or process
Aspect: biological process

The chemotaxis process that directs the migration of an axon growth cone to a specific target site in response to a combination of attractive and repulsive cues.

Genes whose perturbation gives this phenotype (35):
- ache (acetylcholinesterase (Yt blood group)): (disrupted) ache<sb55/sb55> ZDB-PUB-020107-3
- anos1a (anosmin 1a): (disrupted) AB + MO2-anos1a ZDB-PUB-090526-33; (disrupted) jt0012Tg + MO2-anos1a ZDB-PUB-090526-33
- apc (APC regulator of WNT signaling pathway): (disrupted) apc<zf134/zf134> ZDB-PUB-090319-17
- boc (BOC cell adhesion associated, oncogene regulated): (disrupted) WT + MO1-boc ZDB-PUB-050322-3; (disrupted) WT + MO2-boc ZDB-PUB-050322-3
- ccdc80l1 (coiled-coil domain containing 80 like 1): (process quality) WT + MO1-ccdc80l1 ZDB-PUB-120306-12
- chrna1 (cholinergic receptor nicotinic alpha 1 subunit): (disrupted) chrna1<b107/b107> (AB) ZDB-PUB-091023-70
- cntn2 (contactin 2): (disrupted) zy8Tg + MO1-cntn2 ZDB-PUB-080306-12
- cxcl12a (C-X-C motif chemokine ligand 12a): (disrupted) zf103Tg + MO8-cxcl12a ZDB-PUB-090716-20; (disrupted) zf103Tg + MO2-cxcl12a ZDB-PUB-090716-20; (process quality) WT + MO4-cxcl12a ZDB-PUB-070212-29
- cxcl12b (C-X-C motif chemokine ligand 12b): (process quality) WT + MO1-cxcl12b ZDB-PUB-070212-29
- cxcr4b (C-X-C motif chemokine receptor 4b): (process quality) WT + MO2-cxcr4b ZDB-PUB-070212-29; (disrupted) cxcr4b<t26035/t26035>; zf103Tg ZDB-PUB-090716-20; (disrupted) zf103Tg + MO2-cxcr4b ZDB-PUB-090716-20
- dla (deltaA): (disrupted) dla<dx2/dx2> ZDB-PUB-040916-2
- esa: (disrupted) esa<m725/m725> ZDB-PUB-081217-2
- fmr1 (fragile X messenger ribonucleoprotein 1): (disrupted) WT + MO1-fmr1 + MO2-fmr1 ZDB-PUB-061031-11
- gli2a (GLI family zinc finger 2a): (disrupted) gli2a<ty17a/ty17a> (AB) ZDB-PUB-091023-70
- gmds (GDP-mannose 4,6-dehydratase): (disrupted) WT + MO2-gmds ZDB-PUB-101115-11; (disrupted) gmds<p31erb/p31erb> ZDB-PUB-101115-11
- kof: (disrupted) kof<rw309/rw309> ZDB-PUB-070820-12
- lama1 (laminin subunit alpha 1): (disrupted) lama1<uw1/uw1>; zy8Tg ZDB-PUB-080306-12; (process quality) lama1<tb244f/tb244f> ZDB-PUB-970210-17; (process quality) lama1<tr203/tr203> ZDB-PUB-970210-17; 13 more
- lamb1a (laminin subunit beta 1a): (process quality) lamb1a<tj229a/tj229a> ZDB-PUB-970210-17; (process quality) lamb1a<tg210/tg210> ZDB-PUB-970210-17; (process quality) lamb1a<tp42/tp42> ZDB-PUB-970210-17; 4 more
- lamc1 (laminin subunit gamma 1): (process quality) lamc1<to216a/to216a> ZDB-PUB-970210-17; (process quality) lamc1<tm89/tm89> ZDB-PUB-970210-17; (process quality) lamc1<te223/te223> ZDB-PUB-970210-17; 6 more
- mib1 (MIB E3 ubiquitin protein ligase 1): (disrupted) mib1<ta52b/ta52b> ZDB-PUB-040916-2; (process quality) mib1<ta52b/ta52b> ZDB-PUB-990119-21
- mir125b-1 (microRNA 125b-1): (disrupted) WT + MO1-mir125b-1 ZDB-PUB-090319-19
- ncam1b (neural cell adhesion molecule 1b): (disrupted) WT + MO1-ncam1b ZDB-PUB-110907-37
- notch1a (notch receptor 1a): (disrupted) notch1a<b420> ZDB-PUB-101115-11
- nrp1a (neuropilin 1a): (disrupted) AB + MO2-nrp1a ZDB-PUB-070210-30
- plxna3 (plexin A3): (disrupted) plxna3<rw413/rw413> ZDB-PUB-070820-12; (disrupted) plxna3<rw260/rw260> ZDB-PUB-070820-12; (disrupted) WT + MO3-plxna3 ZDB-PUB-070820-12; 1 more
- rgs4 (regulator of G protein signaling 4): (disrupted) TU + MO4-rgs4 ZDB-PUB-121016-35
- rtn4a (reticulon 4a): (disrupted) WT + MO3-rtn4a ZDB-PUB-081203-27
- rtn4r (reticulon 4 receptor): (disrupted) WT + MO2-rtn4r ZDB-PUB-081203-27; (disrupted) WT + MO1-rtn4r ZDB-PUB-081203-27
- sema3aa (sema domain, immunoglobulin domain (Ig), short basic domain, secreted, (semaphorin) 3Aa): (disrupted) WT + MO1-sema3aa ZDB-PUB-070820-12
- sema3d (sema domain, immunoglobulin domain (Ig), short basic domain, secreted, (semaphorin) 3D): (disrupted) AB + MO1-sema3d ZDB-PUB-070210-30
- smo (smoothened, frizzled class receptor): (disrupted) smo<b641/b641> (AB) ZDB-PUB-091023-70
- st8sia2 (ST8 alpha-N-acetyl-neuraminide alpha-2,8-sialyltransferase 2): (disrupted) WT + MO1-st8sia2 ZDB-PUB-070504-20
- tcf7l1b (transcription factor 7 like 1b): (disrupted) AB + MO1-tcf7l1b ZDB-PUB-040916-2
- tenm4 (teneurin transmembrane protein 4): (disrupted) WT + MO1-tenm4 ZDB-PUB-150719-3
- ttn.2 (titin, tandem duplicate 2): (disrupted) ttn.2<uw3/uw3> (AB) ZDB-PUB-091023-70

Further genes annotated to more specific terms (105):
- dhv
- cyfip2 (cytoplasmic FMR1 interacting protein 2)
- fbxo5 (F-box protein 5)
- dzip1 (DAZ interacting zinc finger protein 1)
- shir
- slbp (stem-loop histone mRNA binding protein)
- brd
- ext2 (exostosin glycosyltransferase 2)
- mmp2 (matrix metallopeptidase 2)
- foxd1 (forkhead box D1)
- sema5a (sema domain, seven thrombospondin repeats (type 1 and type 1-like), transmembrane domain (TM) and short cytoplasmic domain, (semaphorin) 5A)
- unm_tm46z
- unm_tm43
- ptprfb (protein tyrosine phosphatase receptor type Fb)
- cdh4 (cadherin 4, type 1, R-cadherin (retinal))
- miss
- unm_tm276y
- cpsf1 (cleavage and polyadenylation specific factor 1)
- mycbp2 (MYC binding protein 2)
- tot
- mecp2 (methyl CpG binding protein 2)
- lpin1a (lipin 1a)
- robo3 (roundabout, axon guidance receptor, homolog 3 (Drosophila))
- shha (sonic hedgehog signaling molecule a)
- beyo
- unm_tm147z
- cdh11 (cadherin 11, type 2, OB-cadherin (osteoblast))
- islr2 (immunoglobulin superfamily containing leucine rich repeat 2)
- disp1 (dispatched RND transporter family member 1)
- tard
- ndr2 (nodal-related 2)
- lhx2b (LIM homeobox 2b)
- smn1 (survival of motor neuron 1, telomeric)
- unm_tk48z
- col19a1 (collagen, type XIX, alpha 1)
- unm_p32cqeg
- pigk (phosphatidylinositol glycan anchor biosynthesis, class K)
- ddl
- robo2 (roundabout, axon guidance receptor, homolog 2 (Drosophila))
- wnt11 (wingless-type MMTV integration site family, member 11)
- dcc (DCC netrin 1 receptor)
- unm_tc265y
- gna
- unm_tj256
- unm_ty31y
- unm_tv59z
- top2b (DNA topoisomerase II beta)
- flt4 (fms related receptor tyrosine kinase 4)
- unm_tp32
- agrn (agrin)
- ptch2 (patched 2)
- olfm2a (olfactomedin 2a)
- capn1a (calpain 1, (mu/I) large subunit a)
- unm_ty6z
- atl1 (atlastin GTPase 1)
- slc17a6b (solute carrier family 17 member 6b)
- col4a5 (collagen type IV alpha 5 chain)
- boj
- exa
- kif5aa (kinesin family member 5A, a)
- rtn4b (reticulon 4b)
- woe
- ptprfa (protein tyrosine phosphatase receptor type Fa)
- brek
- fezf2 (FEZ family zinc finger 2)
- fgf8a (fibroblast growth factor 8a)
- col6a3 (collagen, type VI, alpha 3)
- gdf6a (growth differentiation factor 6a)
- pax2a (paired box 2a)
- cdh2 (cadherin 2, type 1, N-cadherin (neuronal))
- unm_ty77z
- vegfc (vascular endothelial growth factor c)
- atoh7 (atonal bHLH transcription factor 7)
- unm_tv56
- scrib (scribble planar cell polarity protein)
- notum2 (notum pectinacetylesterase 2)
- walk
- tmem41b (transmembrane protein 41B)
- nkx2.2a (NK2 homeobox 2a)
- hnrnpr (heterogeneous nuclear ribonucleoprotein R)
- plod3 (procollagen-lysine, 2-oxoglutarate 5-dioxygenase 3)
- unm_tw3z
- chodl (chondrolectin)
- spg11 (SPG11 vesicle trafficking associated, spatacsin)
- mio
- late
- slc35b2 (solute carrier family 35 member B2)
- als2b (alsin Rho guanine nucleotide exchange factor ALS2 b)
- fzd3a (frizzled class receptor 3a)
- adcy8 (adenylate cyclase 8 (brain))
- mich
- clew
- gli1 (GLI family zinc finger 1)
- ahi1 (Abelson helper integration site 1)
- musk (muscle, skeletal, receptor tyrosine kinase)
- zfyve26 (zinc finger, FYVE domain containing 26)
- fgf19 (fibroblast growth factor 19)
- alcamb (activated leukocyte cell adhesion molecule b)
- fuzz
- mmp14a (matrix metallopeptidase 14a (membrane-inserted))
- extl3 (exostosin like glycosyltransferase 3)
- vangl2 (VANGL planar cell polarity protein 2)
- unm_tc38
- rb1 (retinoblastoma 1)
- bluk

Identifier: GO:0007411
Synonyms: axon pathfinding
Parent terms: is a neuron projection guidance; part of axonogenesis
Child terms with annotated genes: motor neuron axon guidance (24); axon choice point recognition (3); retinal ganglion cell axon guidance (75); dorsal/ventral axon guidance (1); anterior/posterior axon guidance (6); axon extension involved in axon guidance (5); olfactory bulb axon guidance (1); commissural neuron axon guidance (10); sensory neuron axon guidance (3); interneuron axon guidance (1)
